positive regulation of leukocyte tethering or rolling
Homo sapiens, Gene Ontology annotations

Any process that activates or increases the frequency, rate or extent of leukocyte tethering or rolling.

Identifier: GO:1903238
Synonyms: up regulation of leukocyte tethering or rolling; up-regulation of leukocyte tethering or rolling; upregulation of leukocyte tethering or rolling
Parent terms: is a regulation of leukocyte tethering or rolling; is a positive regulation of leukocyte adhesion to vascular endothelial cell
Regulates: positively regulates leukocyte tethering or rolling
Aspect: biological process
Evidence codes: IEA electronic annotation; IMP mutant phenotype; ISS sequence or structural similarity

Genes annotated directly (6):
- GCNT1 (glucosaminyl (N-acetyl) transferase 1): involved in, IEA
- FUT7 (fucosyltransferase 7): involved in, ISS
- ITGA4 (integrin subunit alpha 4): involved in, IEA
- ELANE (elastase, neutrophil expressed): involved in, IEA
- ST3GAL4 (ST3 beta-galactoside alpha-2,3-sialyltransferase 4): involved in, IMP PMID:25498912; IEA
- CHST4 (carbohydrate sulfotransferase 4): involved in, ISS

Genes annotated directly: involved in, ISS; IEA (4):
CHST2, FUT4, SELE, SELP
